Gene list: SST+ PAWR+ Layer 5-6 GABAergic Neuron CL0000617
Species: Homo sapiens
Database: Enrichr library Azimuth Cell Types 2021
Set type: marker genes of a cell type
Resource: https://azimuth.hubmapconsortium.org/

Genes (10):
KLHL14, DCN, TMCC3, ALCAM, LRRTM4, SST, GALNTL6, NMU, NDST4, PTPRT
